RP11-311C24.1
Homo sapiens, miEAA, NPInter mature

microRNAs (45):
hsa-miR-106a-3p, hsa-miR-106b-3p, hsa-miR-1197, hsa-miR-155-3p, hsa-miR-181b-3p, hsa-miR-186-3p, hsa-miR-196b-3p, hsa-miR-216a-3p, hsa-miR-224-5p, hsa-miR-25-3p, hsa-miR-29a-5p, hsa-miR-29b-2-5p, hsa-miR-300, hsa-miR-320b, hsa-miR-320c, hsa-miR-320d, hsa-miR-338-3p, hsa-miR-33a-3p, hsa-miR-33b-3p, hsa-miR-34a-3p, hsa-miR-34c-5p, hsa-miR-361-3p, hsa-miR-363-5p, hsa-miR-365a-3p, hsa-miR-365b-3p,
hsa-miR-367-3p, hsa-miR-372-3p, hsa-miR-374a-3p, hsa-miR-374b-3p, hsa-miR-376c-3p, hsa-miR-379-3p, hsa-miR-381-3p, hsa-miR-382-5p, hsa-miR-4262, hsa-miR-4429, hsa-miR-449a, hsa-miR-449b-3p, hsa-miR-452-3p, hsa-miR-488-3p, hsa-miR-494-3p, hsa-miR-495-3p, hsa-miR-5688, hsa-miR-7-2-3p, hsa-miR-92a-1-5p, hsa-miR-92b-3p
